# Translesion Synthesis by POLH

Organism: Homo sapiens
Source: miEAA, miRPathDB Reactome mature

microRNAs (14):
hsa-miR-130a-3p, hsa-miR-130b-3p, hsa-miR-138-5p, hsa-miR-18a-5p, hsa-miR-301a-3p, hsa-miR-301b-3p, hsa-miR-3666, hsa-miR-4295, hsa-miR-454-3p, hsa-miR-488-3p, hsa-miR-615-3p, hsa-miR-653-5p, hsa-miR-6716-5p, hsa-miR-6730-5p
